# ozanimod

Organism: Homo sapiens
Source: DrugCentral

Targets (5):
- S1PR1 (sphingosine-1-phosphate receptor 1): agonist; mechanism of action; pEC50 9.39; gpcr
- S1PR2 (sphingosine-1-phosphate receptor 2): pEC50 5.02; gpcr
- S1PR3 (sphingosine-1-phosphate receptor 3): pEC50 5; gpcr
- S1PR4 (sphingosine-1-phosphate receptor 4): pEC50 5.38; gpcr
- S1PR5 (sphingosine-1-phosphate receptor 5): agonist; mechanism of action; pEC50 7.96; gpcr
